hereditary nonpolyposis colorectal cancer type 4
Rattus norvegicus, Alliance of Genome Resources disease annotations

A Lynch syndrome that has material basis in heterozygous mutation in the PMS2 gene on chromosome 7p22.

Identifier: DOID:0070275
Synonyms: HNPCC4; LYNCH4; Lynch syndrome 4
Parent terms: is a Lynch syndrome
Evidence codes: IEA electronic annotation

Associated genes (1):
- Pms2 (PMS1 homolog 2, mismatch repair system component): implicated via orthology, IEA based on PMS2 (Hsa)
